Disease: Hemosiderosis
Species: Homo sapiens
Database: DisGeNET, all sources
UMLS: C0019114
Class: Disease or Syndrome

Score below 0.1, mostly text-mined (8):
CP, HFE, HP, ACSM3, TNFRSF1A, TTR, GDF15, HAMP
